# potassium ion import across plasma membrane

Organism: Dictyostelium discoideum
Source: Gene Ontology annotations
Aspect: biological process
Evidence codes: IBA biological aspect of ancestor

The directed movement of potassium ions from outside of a cell, across the plasma membrane and into the cytosol.

Genes annotated directly: involved in, IBA (4):
DDB_G0267924 DDB_G0288055 DDB_G0292412 ionA

Identifier: GO:1990573
Parent terms: is a potassium ion transmembrane transport; is a inorganic cation import across plasma membrane
